# thyroid hormone generation

Organism: Danio rerio
Source: Gene Ontology annotations
Aspect: biological process
Evidence codes: IMP mutant phenotype

The formation of either of the compounds secreted by the thyroid gland, mainly thyroxine and triiodothyronine. This is achieved by the iodination and joining of tyrosine molecules to form the precursor thyroglobin, proteolysis of this precursor gives rise to the thyroid hormones.

Genes annotated directly (2):
- duox (dual oxidase): acts upstream of or within, IMP PMID:31678421
- klc2 (kinesin light chain 2): acts upstream of or within, IMP PMID:33912899

Identifier: GO:0006590
Parent terms: is a thyroid hormone metabolic process
